Organism: Homo sapiens
Source: Rat Genome Database disease ontology annotations
Evidence codes: EXP inferred from experiment; IAGP association of genotype and phenotype

Genes annotated directly (15):
- ADRA2B (adrenoceptor alpha 2B): EXP from CTD PMID:20729197
- ALG8 (ALG8 alpha-1,3-glucosyltransferase): IAGP from ClinVar PMID:23806237
- CHD7 (chromodomain helicase DNA binding protein 7): IAGP from ClinVar
- CYB5R3 (cytochrome b5 reductase 3): EXP from CTD PMID:16469290
- HBB (hemoglobin subunit beta): EXP from CTD PMID:15929117; IAGP from ClinVar; IAGP PMID:1272328; 1 more
- HBG2 (hemoglobin subunit gamma 2): IAGP PMID:7741137
- IRF2BPL (interferon regulatory factor 2 binding protein like): IAGP from ClinVar
- PHIP (PHIP subunit of CUL4-Ring ligase complex): IAGP from ClinVar
- PURA (purine rich element binding protein A): IAGP from ClinVar PMID:25439098
- RYR1 (ryanodine receptor 1): IAGP from ClinVar PMID:18414213; IAGP from ClinVar PMID:25741868
- SCN2A (sodium voltage-gated channel alpha subunit 2): IAGP from ClinVar PMID:23708187; IAGP from ClinVar PMID:28492532
- SMPD1 (sphingomyelin phosphodiesterase 1): IAGP from ClinVar PMID:25741868
- STXBP1 (syntaxin binding protein 1): IAGP from ClinVar PMID:18414213
- TGFB2 (transforming growth factor beta 2): EXP from CTD PMID:9217007
- TNXB (tenascin XB): IAGP from ClinVar PMID:25741868

Disease: Cyanosis
A bluish or purplish discoloration of the skin and mucous membranes due to an increase in the amount of deoxygenated hemoglobin in the blood or a structural defect in the hemoglobin molecule.
Identifier: DOID:9000781
Synonyms: Cyanoses
Parent terms: is a Signs and Symptoms
Child terms with annotated genes: Transient Neonatal Cyanosis (1)
